# ZNF407 (zinc finger protein 407)

Organism: Homo sapiens
Source: ChEA3 tissue library, muscle
Content: genes co-expressed with the factor in samples of this tissue

Co-expressed genes (300):
ASH1L, RALGAPA1, WDR7, VPS13C, CEP350, VPS13D, KMT2C, ZNF782, MED13, GPATCH2L, MDN1, BRD10, AKAP9, ZNF236, LNPEP, BRWD1, ATG2B, BLTP1, N4BP2L2, INO80D, BIRC6, ZBTB20, SPG11, CRYBG3, UBR2,
GIGYF2, TNRC6B, ZNF460, DMD, VCPIP1, SPATA31G1, MYO9A, ZBED6, PCM1, RC3H1, ATAD2B, UBN2, HECTD1, RP11-176H8.1, PCNX1, TAS2R30, HOOK3, APC, RICTOR, ACOX1, RBM15, BAZ2B, UBR5, HERC1, ROCK2,
LONP2, VPS13A, FNIP1, ANKAR, PPP6R3, ZFX, RNF169, NHLRC2, SCAF8, PHC3, TCP11L2, MED13L, USP34, ZNF573, TMEM14EP, ELK4, AC003989.4, CDKAL1, SYNE1, SETD2, RP11-274B21.1, MDM4, PCF11, MLH3, ZNF780B,
USP24, PIAS2, DYRK1A, DMXL1, RIF1, ARHGEF12, ANKRD12, ZNF587B, ELF2, TSPYL6, ZNF808, KANSL1L, ARFGEF1, SNX13, DOCK4, PRELID1P3, NCOR1, PCDHGB8P, GAPVD1, LCOR, ZNF552, RP11-454F8.2, MKLN1, DOP1A, USF3,
NOL9, SLC60A2, FBXW7, MGA, RANBP2, ZNF264, PCDHGA8, KCNRG, NFIA, B3GALNT2, CHD9, ZFYVE26, AC096949.1, SMG1P5, KRT18P31, KANSL1, IKZF2, USP47, ZNF814, TDRD3, ZBTB37, RAB11FIP1P1, HELZ, KAT6A, ZNF507,
SMG1P1, TTN, NRDE2, ARID1B, ARHGAP10, RRP8, UBR1, ADAM20, CAMSAP2, OTUD7B, HIPK3, MKRN5P, CEP85L, ERCC6L2, ATXN7, ALMS1, RALGAPA2, TULP4, ZNF91, INSR, CPLANE1, CEP192, FANCC, ZC3H6, PLEKHM3,
FGD4, BMP2KL, ZNF250, HYCC2, NBEAL1, AC092881.1, SMAD4, NAA25, SPAG9, GOLGA4, CH17-472G23.4, MLANA, ZNF44, USP15, PHB1P12, AKAP6, PTPN4, RP11-213G2.3, DIAPH2, ZNF652, ATP8A2P2, SSH2, MPV17L, ICE1, TUT4,
TOGARAM1, RTTN, HERC2, RP11-17E4.1, ZNF233, MTPAP, YTHDC2, VPS8, MTR, DNHD1, GPR18, KLHL24, ZNF772, TAF1, RAPGEF6, EPC1, CPED1, ZNF417, CACUL1, SMG1P4, CENPC, DENND4A, BPTF, LRP6, ZZEF1,
HMBOX1, NEB, ZNF644, SRMP2, ATXN1, BRAF, BDP1, PDE4D, RP11-177N22.2, LRRC37A2, CARINH, ANKRD36, TET2, ATF7IP, ZNF721, GDAP2, MBNL1, SETBP1, HIVEP2, RP11-687F6.4, PCDHGB9P, CLASP1, ZNF776, DST, AFF1,
UBE3A, NEK10, ZNF510, SPPL2A, FBXL4, INVS, MYCBP2, CTD-2540L5.9, NCOA2, RORA, MAP3K4, RP11-9J18.1, JAK2, CLIP1, RP11-1023L17.1, TAC4, ABCA5, TTC21B, CXCR6, ZNF543, UNC13B, SOX6, ZNF548, AGO3, SMG1P3,
DDI2, LRIG2, PIKFYVE, ZNF33A, RP11-214J9.1, MAP3K2, CCDC66, TAS2R64P, MFSD1P1, WDFY3, ZNF398, ZNF101P2, ZNF235, SMG1, PHIP, DPH6, DDX18P5, AC002543.2, C6orf163, XRN1, EXOSC6, CLASP2, ZNF546, YBX1P3, ZNF17,
INO80, ZNF805, SENP6, ANKHD1, BICRAL, ZNF638, AC006994.1, BCLAF3, TRIP11, MBD5, PURA, ARIH1, AC121251.1, ZNF594, SLMAP, ANKRD26, SHPRH, DDX50P1, ITIH6, ICE2, TAS2R13, PARD3, SYNE2, THADA, SNX29P2
